post-embryonic retina morphogenesis in camera-type eye (GO:0060060)
Mus musculus, miEAA, GO Annotations indirect mature

microRNAs (1):
- mmu-miR-296-5p
